Organism: Homo sapiens
Source: Harmonizome dataset HMDB Metabolites of Enzymes
Set type: metabolite
Association: protein-metabolite associations by manual literature curation
Measurement: association by literature curation

Genes (34):
LIPC, LIPA, APOE, PNPLA4, CEL, APOA5, CPT1A, DGAT1, PLB1, MGLL, CETP, LPL, PNLIPRP1, LIPG, MOGAT3, APOA1, PNLIPRP2, CD36, MTTP, DGAT2, CES1, SLC27A1, LIPE, CPT1B, APOA4,
CPT2, MOGAT2, LIPF, MOGAT1, APOC3, APOB, PNPLA3, PNLIP, P4HB

Gene list: TG(18:0/22:1(13Z)/20:3n6)
Link: http://www.hmdb.ca/metabolites/HMDB45034
